Organism: Bos taurus
Source: Gene Ontology annotations
Aspect: cellular component
Evidence codes: ISS sequence or structural similarity

Genes annotated directly (2):
- PHB2: part of, ISS
- PHB1: part of, ISS

GO term: mitochondrial prohibitin complex
A complex composed of two proteins, prohibitin 1 and prohibitin 2 (PHB1/PHB-1 and PHB2/PHB-2) that is highly conserved amongst eukaryotes and associated with the inner mitochondrial membrane. The mitochondrial prohibitin complex is a macromolecular supercomplex composed of repeating heterodimeric subunits of PHB1 and PHB2. The mitochondrial prohibitin complex plays a role in a number of biological processes, including mitochondrial biogenesis and function, development, replicative senescence, and cell death.
Identifier: GO:0035632
Synonyms: mitochondrial inner membrane prohibitin complex
Parent terms: is a inner mitochondrial membrane protein complex
